Organism: Macaca mulatta
Source: Gene Ontology annotations
Aspect: molecular function
Evidence codes: IEA electronic annotation

Genes annotated directly (1):
- CYP1A1 (cytochrome P450 family 1 subfamily A member 1): enables, IEA

GO term: long-chain fatty acid omega-1 hydroxylase activity
Catalysis of the reaction: an (omega-1)-ethyl long-chain fatty acid + O2 + reduced [NADPH-hemoprotein reductase] = an (omega-1)-hydroxy-long-chain fatty acid + H+ + H2O + oxidized [NADPH-hemoprotein reductase. A long-chain fatty acid has an aliphatic tail containing 13 to 22 carbons.
Identifier: GO:0120319
Parent terms: is a fatty acid omega-1 hydroxylase activity
